Gene list: MP_DECREASED_RESPONSE_TO_OXIDATIVE_STRESS
Species: Mus musculus
Database: MSigDB 2026.2.Mm, Mammalian Phenotype Ontology
Description: reduction in the process that results in a change in state or activity of a cell or an organism (in terms of movement, secretion, enzyme production, gene expression, etc.) as a result of oxidative stress
Exact source: MP:0014826

Members (6):
Tmem175 Alkbh7 Shc1 Ucp2 Ppif Erp29
